# proximal symphalangism 1

Organism: Xenopus laevis
Source: Alliance of Genome Resources disease annotations
Evidence codes: IEA electronic annotation

A proximal symphalangism that is characterized by ankylosis of the proximal interphalangeal joints, carpal and tarsal bone fusion, and, in some cases, conductive deafness and that has material basis in heterozygous mutation in the NOG gene on chromosome 17q22.

Associated genes (2):
- nog.L (noggin L homeolog): implicated via orthology, IEA based on NOG (Hsa)
- nog.S (noggin S homeolog): implicated via orthology, IEA based on NOG (Hsa)

Identifier: DOID:0080787
Synonyms: proximal symphalangism, 1A; SYM1; SYM1A
Parent terms: is a proximal symphalangism
